Organism: Homo sapiens
Source: miEAA, miRPathDB GO Molecular function mature

microRNAs (1):
- hsa-miR-215-5p

microRNA set: dolichyl-phosphate-mannose-protein mannosyltransferase activity
